Disease: maxillary sinus squamous cell carcinoma
Species: Rattus norvegicus
Database: Rat Genome Database disease ontology annotations
Description: A squamous cell carcinoma that is located in the maxillary sinus.
Identifier: DOID:7910
Synonyms: epidermoid carcinoma of the maxillofacial sinus
Parent terms: is a maxillary sinus cancer; is a squamous cell carcinoma
Evidence codes: ISO sequence orthology

Genes annotated directly (1):
- Cdkn1a (cyclin-dependent kinase inhibitor 1A): ISO PMID:15040115
